Organism: Homo sapiens
Source: miEAA, miRTarBase mature

microRNAs (5):
- hsa-miR-93-5p
- hsa-miR-130b-3p
- hsa-miR-149-5p
- hsa-miR-19b-3p
- hsa-miR-92a-3p

microRNA set: PPP6R2
